Gene list: u251
Species: Homo sapiens
Database: Harmonizome dataset GeneRIF Biological Term Annotations
Set type: biological term
Association: gene-biological term associations from literature-supported statements describing functions of genes
Measurement: association by literature curation

Genes (60):
- TFAM (transcription factor A, mitochondrial)
- TGFB1 (transforming growth factor beta 1)
- ADM (adrenomedullin)
- BMP4 (bone morphogenetic protein 4)
- NGF (nerve growth factor)
- STAT2 (signal transducer and activator of transcription 2)
- STAT1 (signal transducer and activator of transcription 1)
- ANTXR2 (ANTXR cell adhesion molecule 2)
- ING4 (inhibitor of growth family member 4)
- STAT3 (signal transducer and activator of transcription 3)
- CLCN3 (Cl-/H+ antiporter 3)
- MIR31 (microRNA 31)
- LRIG1 (leucine rich repeats and immunoglobulin like domains 1)
- PTGS2 (prostaglandin-endoperoxide synthase 2)
- RELA (RELA proto-oncogene, NF-kB subunit)
- BACE1 (beta-secretase 1)
- NGB (neuroglobin)
- MIR222 (microRNA 222)
- STIM1 (stromal interaction molecule 1)
- IFNB1 (interferon beta 1)
- CTSB (cathepsin B)
- RAB27A (RAB27A, member RAS oncogene family)
- MIR23B (microRNA 23b)
- PTEN (phosphatase and tensin homolog)
- CTNNB1 (catenin beta 1)
- AKT1 (AKT serine/threonine kinase 1)
- MIR221 (microRNA 221)
- SLC67A1 (solute carrier family 67 member 1)
- ERVW-1 (endogenous retrovirus group W member 1, envelope)
- SEPTIN7 (septin 7)
- IL1B (interleukin 1 beta)
- MMP2 (matrix metallopeptidase 2)
- SPP1 (secreted phosphoprotein 1)
- APP (amyloid beta precursor protein)
- PROM1 (prominin 1)
- MIR34A (microRNA 34a)
- SMC1A (structural maintenance of chromosomes 1A)
- MIR21 (microRNA 21)
- PLAUR (plasminogen activator, urokinase receptor)
- IRAK4 (interleukin 1 receptor associated kinase 4)
- CADM3 (cell adhesion molecule 3)
- SLC28A2 (solute carrier family 28 member 2)
- CCL5 (C-C motif chemokine ligand 5)
- NFE2L2 (NFE2 like bZIP transcription factor 2)
- BECN1 (beclin 1)
- MAPK1 (mitogen-activated protein kinase 1)
- SATB1 (SATB homeobox 1)
- DNM1L (dynamin 1L)
- WNT2 (Wnt family member 2)
- TP53 (tumor protein p53)
- AGER (advanced glycosylation end-product specific receptor)
- EGFR (epidermal growth factor receptor)
- CAV1 (caveolin 1)
- PGK1 (phosphoglycerate kinase 1)
- MAPK14 (mitogen-activated protein kinase 14)
- XRCC6 (X-ray repair cross complementing 6)
- PDCD4 (programmed cell death 4)
- PIK3R1 (phosphoinositide-3-kinase regulatory subunit 1)
- LRRC4 (leucine rich repeat containing 4)
- BDNF (brain derived neurotrophic factor)
